regulation of mitotic sister chromatid separation (GO:0010965)
Caenorhabditis elegans, WormEnrichr library Coexpression Predicted GO Biological Process 2018

Set type: genes predicted for the term from their co-expression with genes already linked to it

Genes (137):
- apc-1 (Anaphase-promoting complex subunit 1)
- met-2 (Histone-lysine N-methyltransferase met-2)
- hcp-1 (HoloCentric chromosome binding Protein)
- toe-1 (HEAT repeat-containing protein 1 homolog)
- parg-1 (Poly(ADP-ribose) glycohydrolase 1;poly(ADP-ribose) glycohydrolase)
- icp-1 (Inner centromere protein ARK-binding domain-containing protein)
- lex-1 (Tat-binding homolog 7)
- mog-7 (GCF C-terminal domain-containing protein)
- rtel-1 (Regulator of telomere elongation helicase 1 homolog)
- nmy-2 (Myosin-11)
- nfi-1 (Nuclear factor I family protein)
- top-2 (DNA topoisomerase 2 top-2)
- npp-3 (Nuclear Pore complex Protein)
- rad-50 (DNA repair protein rad-50;Zinc-hook domain-containing protein)
- parn-1 (3'-5' exoribonuclease parn-1)
- isw-1 (Chromatin-remodeling complex ATPase chain isw-1)
- polq-1 (DNA polymerase theta)
- drh-3 (Helicase ATP-binding domain-containing protein)
- ani-1 (Anillin-like protein 1)
- tftc-3 (TPR_REGION domain-containing protein)
- rgr-1 (Mediator of RNA polymerase II transcription subunit 14)
- npp-6 (NUP160 middle TPR domain-containing protein)
- drsh-1 (Ribonuclease 3)
- let-363 (Target of rapamycin homolog)
- rha-1 (ATP-dependent RNA helicase A;RNA helicase)
- mcm-10 (Protein MCM10 homolog)
- zyg-9 (Zygote defective protein 9)
- npp-21 (TPR_MLP1_2 domain-containing protein)
- cep-1 (Transcription factor cep-1)
- capg-1 (Condensin complex subunit capg-1)
- npp-8 (Nucleoporin Nup133/Nup155-like C-terminal domain-containing protein;Nucleoporin Nup133/Nup155-like N-terminal domain-containing protein;Nucleoporin_N domain-containing protein)
- sftb-1 (Splicing factor 3B subunit 1 domain-containing protein)
- mel-28 (Protein mel-28)
- mtk-1 (Protein kinase domain-containing protein)
- nasp-2 (Tetratricopeptide SHNi-TPR domain-containing protein)
- msh-2 (DNA mismatch repair proteins mutS family domain-containing protein)
- him-17 (High Incidence of Males (increased X chromosome loss))
- htp-3 (HORMA domain-containing protein)
- mus-101 (BRCT domain-containing protein)
- rcq-5 (ATP-dependent DNA helicase)
- lin-35 (Retinoblastoma-like protein homolog lin-35)
- smgl-2 (ATP-dependent RNA helicase DHX34)
- mcm-7 (DNA replication licensing factor MCM7)
- mre-11 (Double-strand break repair protein mre-11)
- rrf-3 (RNA-directed RNA polymerase)
- cyk-4 (Rac GTPase-activating protein 1)
- hcp-2 (HoloCentric chromosome binding Protein)
- hsr-9 (Protein hsr-9)
- fcd-2 (FANCD2)
- msh-6 (DNA mismatch repair protein)
- scc-1 (Sister chromatid cohesion protein 1)
- mog-1 (putative pre-mRNA-splicing factor ATP-dependent RNA helicase mog-1)
- skp-1 (mammalian SKIP (Ski interacting protein) homolog)
- coh-4 (Rad21/Rec8-like protein C-terminal eukaryotic domain-containing protein)
- ego-1 (RNA-directed RNA polymerase)
- zen-4 (Kinesin-like protein)
- klp-18 (Kinesin motor domain-containing protein)
- trr-1 (Transcription-associated protein 1)
- bmk-1 (Kinesin-like protein)
- cku-70 (Ku domain-containing protein)
- glp-1 (glp-1/Notch intracellular domain)
- klp-19 (Kinesin-like protein klp-19)
- him-1 (Structural maintenance of chromosomes protein 1)
- mtr-4 (mRNA transport homolog 4)
- pola-1 (DNA polymerase)
- apc-17 (Anaphase-promoting complex subunit 1)
- hcf-1 (Host cell factor homolog hcf-1)
- tbcd-1 (Tubulin-specific chaperone D)
- prp-8 (Pre-mRNA-splicing factor 8 homolog)
- efl-1 (E2F/DP family winged-helix DNA-binding domain-containing protein)
- npp-15 (Nuclear pore complex protein 15)
- smc-4 (Structural maintenance of chromosomes protein 4)
- plk-1 (Serine/threonine-protein kinase plk-1)
- tbck-1 (TBC domain-containing protein kinase-like protein)
- atl-1 (Serine/threonine-protein kinase ATR;non-specific serine/threonine protein kinase)
- aspm-1 (Calponin-homology (CH) domain-containing protein)
- npp-10 (Nuclear pore complex protein Nup98)
- pold-1 (DNA polymerase delta catalytic subunit)
- atm-1 (Serine/threonine-protein kinase ATM)
- zyg-12 (Zygote defective protein 12)
- sep-1 (Separin homolog sep-1)
- sin-3 (Paired amphipathic helix protein sin-3)
- thoc-2 (THO complex subunit 2)
- spt-16 (FACT complex subunit spt-16)
- rod-1 (Kinetochore-associated protein rod-1)
- mcm-4 (DNA replication licensing factor mcm-4)
- dna-2 (DNA replication ATP-dependent helicase/nuclease DNA2)
- scc-3 (Cohesin subunit scc-3)
- tpp-2 (Tripeptidyl-peptidase 2)
- pole-1 (DNA polymerase epsilon catalytic subunit)
- wrn-1 (ATP-dependent helicase wrn-1)
- phf-10 (PHD finger protein 10;PHD-type domain-containing protein)
- msh-5 (MutS protein homolog 5)
- evl-14 (Cnd1 domain-containing protein)
- spt-5 (Transcription elongation factor SPT5)
- cpsf-1 (Cleavage/polyadenylation specificity factor A subunit C-terminal domain-containing protein;putative cleavage and polyadenylation specificity factor subunit 1)
- mat-3 (Cell division cycle protein 23 homolog)
- coh-3 (Rad21/Rec8-like protein C-terminal eukaryotic domain-containing protein)
- rga-3 (Rho-GAP domain-containing protein)
- knl-1 (Outer kinetochore KNL1 complex subunit knl-1)
- lin-13 (Zinc finger protein lin-13)
- T16G12.6 (Exportin-T)
- ctf-4 (WDHD1/CFT4 second beta-propeller domain-containing protein)
- ulp-2 (Ubiquitin-like protease 2;Ubiquitin-like protease family profile domain-containing protein)
- cpsf-3 (Cleavage and polyadenylation specificity factor subunit 3)
- emb-5 (Suppressor of Ty 6 homolog)
- mut-7 (Exonuclease mut-7)
- dhc-1 (Dynein heavy chain, cytoplasmic)
- gcn-2 (Eukaryotic translation initiation factor 2-alpha kinase gcn-2)
- F56D2.2 (RBR-type E3 ubiquitin transferase)
- mes-4 (Histone-lysine N-methyltransferase mes-4)
- athp-2 (Bromodomain adjacent to zinc finger domain protein 1A)
- gon-4 (GON-4-like protein)
- nop-1 (Pseudocleavage protein nop-1)
- hcp-4 (HoloCentric chromosome binding Protein)
- syf-3 (Pre-mRNA-splicing factor Syf1/CRNKL1-like C-terminal HAT-repeats domain-containing protein)
- teg-4 (Splicing factor 3B subunit 3)
- ddb-1 (DNA damage-binding protein 1)
- tim-1 (Protein timeless homolog)
- spd-5 (Spindle-defective protein 5)
- spr-5 (Lysine-specific histone demethylase 1)
- ints-1 (Integrator complex subunit 1 RPB2-binding domain-containing protein)
- tra-2 (Sex-determining transformer protein 2)
- npp-5 (Nuclear pore complex protein 5)
- npp-14 (Nuclear pore complex protein 14)
- hcp-6 (Condensin-2 complex subunit hcp-6)
- kle-2 (Condensin-2 complex subunit kle-2)
- ubr-5 (E3 ubiquitin-protein ligase UBR5)
- hira-1 (Protein HIRA;Protein HIRA-like C-terminal domain-containing protein)
- vps-18 (Vacuolar protein sorting-associated protein 18 homolog)
- eftu-2 (Tr-type G domain-containing protein)
- hat-1 (Histone acetyltransferase type B catalytic subunit)
- pig-1 (Maternal embryonic leucine zipper kinase)
- dcr-1 (Death-promoting deoxyribonuclease)
- dsh-2 (DiSHevelled related)
- lin-5 (Spindle apparatus protein lin-5)
- mes-3 (Polycomb protein mes-3)
